Gene list: LINC01182
Species: Homo sapiens
Database: Enrichr library lncHUB lncRNA Co-Expression
Set type: genes whose expression correlates most with the named gene across public RNA-seq samples
Resource: https://amp.pharm.mssm.edu/lnchub/

Genes (100):
- NR1I3 (nuclear receptor subfamily 1 group I member 3)
- TEX54 (testis expressed 54)
- ACOT12 (acyl-CoA thioesterase 12)
- RDH16 (retinol dehydrogenase 16)
- CYP7A1 (cytochrome P450 family 7 subfamily A member 1)
- CYP8B1 (cytochrome P450 family 8 subfamily B member 1)
- OR9Q1 (olfactory receptor family 9 subfamily Q member 1)
- HSD17B6 (hydroxysteroid 17-beta dehydrogenase 6)
- PXMP2 (peroxisomal membrane protein 2)
- FAM221B (family with sequence similarity 221 member B)
- PIPOX (pipecolic acid and sarcosine oxidase)
- GOLGA6B (golgin A6 family member B)
- F11 (coagulation factor XI)
- DEPDC4 (DEP domain containing 4)
- MIP (major intrinsic protein of lens fiber)
- F12 (coagulation factor XII)
- OR6S1 (olfactory receptor family 6 subfamily S member 1)
- SEC14L3 (SEC14 like lipid binding 3)
- CFHR5 (complement factor H related 5)
- ST20-MTHFS (ST20-MTHFS readthrough)
- TMEM225 (transmembrane protein 225)
- CPN2 (carboxypeptidase N subunit 2)
- C20orf203 (chromosome 20 open reading frame 203)
- PCDHB1 (protocadherin beta 1)
- OR2B3 (olfactory receptor family 2 subfamily B member 3)
- CYP2A13 (cytochrome P450 family 2 subfamily A member 13)
- GBP7 (guanylate binding protein 7)
- OR2G3 (olfactory receptor family 2 subfamily G member 3)
- OR5H2 (olfactory receptor family 5 subfamily H member 2)
- SLC35G4 (solute carrier family 35 member G4)
- CST8 (cystatin 8)
- OXER1 (oxoeicosanoid receptor 1)
- DKKL1 (dickkopf like acrosomal protein 1)
- PRAMEF33 (PRAME family member 33)
- GOLGA6A (golgin A6 family member A)
- TFR2 (transferrin receptor 2)
- MASP2 (MBL associated serine protease 2)
- KNG1 (kininogen 1)
- MST1 (macrophage stimulating 1)
- F9 (coagulation factor IX)
- SLC38A4 (solute carrier family 38 member 4)
- SERPINA10 (serpin family A member 10)
- PRSS37 (serine protease 37)
- C8B (complement C8 beta chain)
- LRRC28 (leucine rich repeat containing 28)
- HAAO (3-hydroxyanthranilate 3,4-dioxygenase)
- PFKFB1 (6-phosphofructo-2-kinase/fructose-2,6-biphosphatase 1)
- SLC35G5 (solute carrier family 35 member G5)
- SERPINC1 (serpin family C member 1)
- OR5W2 (olfactory receptor family 5 subfamily W member 2)
- AGXT (alanine--glyoxylate aminotransferase)
- PON1 (paraoxonase 1)
- PECR (peroxisomal trans-2-enoyl-CoA reductase)
- GJD4 (gap junction protein delta 4)
- ABCG5 (ATP binding cassette subfamily G member 5)
- DEFB118 (defensin beta 118)
- TAAR5 (trace amine associated receptor 5)
- LYPD4 (LY6/PLAUR domain containing 4)
- RTP3 (receptor transporter protein 3)
- CRX (cone-rod homeobox)
- SLC22A7 (solute carrier family 22 member 7)
- OR10K1 (olfactory receptor family 10 subfamily K member 1)
- GPLD1 (glycosylphosphatidylinositol specific phospholipase D1)
- NFILZ (NFIL3 like basic leucine zipper)
- DEFB105A (defensin beta 105A)
- FETUB (fetuin B)
- OR13D1 (olfactory receptor family 13 subfamily D member 1)
- DAOA (D-amino acid oxidase activator)
- CYLC2 (cylicin 2)
- F13B (coagulation factor XIII B chain)
- SKIDA1 (SKI/DACH domain containing 1)
- OR2G2 (olfactory receptor family 2 subfamily G member 2)
- TRIM75 (tripartite motif containing 75)
- SARDH (sarcosine dehydrogenase)
- CFHR2 (complement factor H related 2)
- AKR1D1 (aldo-keto reductase family 1 member D1)
- ARG1 (arginase 1)
- SLC35G3 (solute carrier family 35 member G3)
- TMEM271 (transmembrane protein 271)
- GOLGA8F (golgin A8 family member F)
- MTHFS (methenyltetrahydrofolate synthetase)
- RBP4 (retinol binding protein 4)
- GLYCTK (glycerate kinase)
- GOLGA8G (golgin A8 family member G)
- SLC10A1 (solute carrier family 10 member 1)
- ABCG8 (ATP binding cassette subfamily G member 8)
- GOLGA6D (golgin A6 family member D)
- SLC22A25 (solute carrier family 22 member 25)
- KIR3DX1 (killer cell immunoglobulin like receptor, three Ig domains X1 (pseudogene))
- CCL16 (C-C motif chemokine ligand 16)
- GOLGA6C (golgin A6 family member C)
- OR4K2 (olfactory receptor family 4 subfamily K member 2)
- SPATA3 (spermatogenesis associated 3)
- PROP1 (PROP paired-like homeobox 1)
- ABCA6 (ATP binding cassette subfamily A member 6)
- SLC38A3 (solute carrier family 38 member 3)
- MAT1A (methionine adenosyltransferase 1A)
- SPDYE17 (speedy/RINGO cell cycle regulator family member E17)
- SLC19A4P (solute carrier family 19 member 4, pseudogene)
- ITIH1 (inter-alpha-trypsin inhibitor heavy chain 1)
